Organism: Homo sapiens
Source: ChEA3 tissue library, hematopoietic
Content: genes co-expressed with the factor in samples of this tissue

Co-expressed genes (300):
TRAJ31, TRAV38-1, TRAV14DV4, TRBV12-4, RP11-139E19.2, LSP1P3, OSBPL9P2, OR2A12, UBE2V1P9, RCAN2, PDIA3P2, MLLT10, FBXO38, TRAJ49, SNX19P2, RP11-1217F2.1, RP11-609L3.1, TMEM26, AGAP13P, IL32, RP11-151G12.2, CCL3L1, PPP1R12BP2, TTC29, AP000949.1,
OSBPL9, RP11-376N17.4, RPS2P41, RP4-581F12.1, SGF29, BIRC7, GLMP, RP11-815J4.6, RP11-491H9.3, CTC-505O3.1, POLH, FN3KRP, CTD-3018O17.6, POU3F1, HCAR3, TGFB3, DDX55P1, SNX19P3, BCRP7, SUMO2P1, LITAF, PAOX, GZMH, H2AP, MBIP,
IGBP1P5, KAT6B, GPCPD1, ZSCAN26, HMGN4, RP11-330L19.1, XCL2, SETD1B, HNRNPA1L2, SUMO2P10, AL135791.1, JKAMPP1, MROH3P, GSAP, LRRC42, CTSH, COPE, IGHV7-81, SCAMP2, EXOC7, TXNRD3, MSH5-SAPCD1, ABHD17AP1, HMGB1P23, XCL1,
CHIC1, H2AZP3, RPS19BP1, RP11-397D21.1, MRPL23, PRR13, RP11-428P16.2, RP11-953B20.2, RP11-95J11.1, HLA-G, SLC39A1, GOLGA7B, CXCL3, RP3-467N11.2, CREM, TPT1P13, HNRNPCL1, RP5-1189B24.1, SRRT, FAM13C, RABAC1, B2M, CD3D, YPEL5P3, ARPC1B,
MTNAP1, MVB12B, LSP1, RP11-106M7.4, AP000580.1, EIF4A2P3, AGER, STSP1, CTD-2132H18.5, UBXN1, TRAPPC1, GDPD5, MRPL40, COMTD1, THAP3, MTCO1P29, CFL1, TWF2, IL1RN, CD247, OR5K4, RP11-134E15.2, POLR2E, CXCL1, ADRM1,
RP11-579O24.1, CYCSP12, ACAT2, ACTB, HCAR2, TRIM64C, ZNF322, SLC25A38, MMP23B, PSMB3P2, ATG101, KCND1, TRAC, RP11-489M13.1, EEF1D, ARHGEF37, FLOT2, CCT4, LSM12P1, RP11-727F15.14, RP3-455J7.3, RAC2, OAZ1, ARHGAP42P3, NOP56P2,
TMSB4X, IL16, TIMM13, VAMP8, REEP4, RP11-216L13.16, RP11-77I22.4, PAXX, RPS26P13, RPL13, RP1-273G13.2, TSSC4, MIF, PSMD2, TALDO1, PHB1P1, ACTN4P1, PSMB3, MTFP1, ZSWIM9, TMEM109, TRPV2, AC012314.1, AC012314.2, AC012314.3,
AC012314.4, AC012314.5, AC012314.6, SPATA20, ISG20, SLC25A11, GARS1P1, SPATA45, PTPRCAP, ERCC8, EIF3H, CCL3L3, GAS2L2, RP5-1028K7.3, CTC-661I16.2, SNRPB, SH2D1A, PRMT1, MVD, PPP2R1A, CALM1, ANXA5, LMAN2, PES1, HNRNPF,
OR2AG1, WDR18, PFN1, COX7C, CCL3, RP11-829H16.2, SLF2, MRPL12, CXCR6, MFNG, RP11-577H5.5, ALKAL2, TAP1, CXCR3, TPSP2, TRBC2, KCNQ1, ARL1, AGTRAP, RP11-157E21.2, PKIG, DOK1, C12orf75, NELFB, PMVK,
RP5-866L20.2, SLC25A6, KRT86, XRCC6P5, ARL6IP4, RP11-368M16.8, GMFG, MAF, RP11-192M23.1, CD2, GPR27, PPP1CA, GPR108, ADAM18, CORO1A, SERTAD1, KLHDC3, RP3-432I18.1, STARD3, CXCL2, NUTF2P7, AP2M1, GET3, TXN, BID,
AP2S1, PRPF31, TMEM205, RPL28, RFLNB, CTD-2616J11.11, GPR84, RP11-589M4.4, ADAMTS8, PGC, TUFM, RP11-848G14.2, SCAMP3, KLHL28, DUTP1, ICAM3, NDUFB11, PPP1R14B, YWHAB, HLA-A, ATP6V0B, EDF1, RPLP2, HCLS1, PSMB10,
BMERB1, HLA-C, BRK1, PIK3IP1, MYL6, FBXW5, RPL19, NHP2, EIF3G, DNAJC8P1, GPAA1, RRAGA, TMED9, ACD, DNTTIP1, PKD2L1, HOOK3, IFITM2, RP11-1223D19.5, GABRR2, MRPL38, TMEM161A, SRP68P3, N4BP1, IL2RG

Transcription factor: BATF (basic leucine zipper ATF-like transcription factor)
